Compound: diazepam
Species: Homo sapiens
Database: DSigDB
Evidence: text mining of abstracts

Genes named with it (191):
- PCNA: PMID 21500434, 23356978, 22537009, 21033368, 19822206, 22849861
- STAT3 (signal transducer and activator of transcription 3): PMID 21732071, 21776434, 21776434, 19932744, 24726914, 23818963
- DDR2: PMID 20655545, 24608323, 23764690, 22275848, 21167866, 23926692
- CYCS: PMID 23698321, 20856262, 23968687, 20845933, 23226297, 23883738
- IL27: PMID 20375337, 22840497, 23285072, 24452018, 24327787, 23518597
- ROCK1: PMID 20002654, 23237297, 21643972, 21643972, 20205946, 21540640
- ENO1: PMID 21596696, 20951639, 24413993, 20385762, 22389474, 23982543
- IGLL1: PMID 24660000, 21187185, 21107819, 21573807, 22611140, 24083279
- NDUFA5: PMID 24337462, 20172620, 24915644, 22709677, 22913130, 21934695
- SLC7A1: PMID 23906978, 21701126, 21954064, 23002811, 23816461, 21789453
- EPHB2: PMID 21425129, 23959527, 21971501, 23542336, 21106911, 23669273
- PRDX2: PMID 22874618, 21563222, 24401100, 21660548, 23774912, 23345082
- GGH: PMID 20211631, 20350547, 21899782, 24219873, 21945950, 22922138
- EREG: PMID 20887390, 22324811, 22674597, 24759756, 20332598, 22886478
- NSG1: PMID 22516021, 23515220, 21188535, 24759756, 23296681, 19800944
- S100A1: PMID 24323552, 20083740, 21860192, 20633557, 21504113, 20679885
- IL2: PMID 23536310, 23536310, 22422103, 24328490, 22280548, 23793781
- TNF: PMID 20450665, 23617781, 22240190, 22240190, 21124839, 22629732
- TSC1: PMID 23079659, 23638436, 23733785, 24516544, 20466760, 23027628
- VEGFA: PMID 23959962, 23075882, 22069983, 19644699, 21373992, 21284032
- HSPB2: PMID 20233592, 20127431, 21745477, 24315663, 23192879, 22549151
- DECR1: PMID 23233946, 20032314, 22709677, 21248133, 20390840, 24072673
- CKAP4: PMID 20535415, 21584268, 24651436, 20679885, 25056281, 24675804
- MMP2: PMID 20836084, 24470731, 20383538, 24355694, 24355694, 22947212
- BRD2: PMID 20610806, 22980757, 23434204, 22134063, 24903202, 24873163
- PRL (prolactin): PMID 22970885, 23045426, 20620225, 24330898, 20350547, 23279458
- IL10: PMID 21641721, 20042578, 23793781, 23332741, 23285072, 24707114
- PGR: PMID 20332598, 20104431, 19684244, 23268324, 22711317, 22125723
- CEACAM3: PMID 21813127, 24852875, 22202343, 24638469, 20189318, 19521796
- BEST1: PMID 24626732, 22447410, 23214376, 22655516, 22655516, 24711886
- RHO (rhodopsin): PMID 21398282, 22391296, 24855079, 21593329, 22312578, 21078894
- SLC17A5: PMID 22943453, 23537727, 20979832, 22850641, 24395296, 23528173
- TRAPPC9: PMID 22288439, 20690963, 23352481, 22693970, 22581481, 21995555
- APP: PMID 22142688, 21152995, 24401368, 24401368, 22023618, 19664757
- MTR: PMID 24300816, 23544716, 20086021, 20464285, 23939554, 24625014
- IL4: PMID 23935451, 21641721, 21328888, 23285072, 22228637, 22836618
- IRF6: PMID 24696918, 19932744, 23571140, 20694572, 21708207, 24598294
- ISYNA1: PMID 22188057, 20585235, 22167838, 22326919, 21999735, 23069581
- POMC: PMID 20066399, 23065681, 23430272, 23639689, 20940714, 20371268
- LNPEP: PMID 21774982, 24345383, 23022521, 20417033, 21883686, 23898717
- FOXP3: PMID 21645255, 22739792, 22739792, 20307666, 20205946, 24559374
- HK1: PMID 20026906, 20226272, 20071715, 20926775, 24413993, 24416389
- SOD1: PMID 22797895, 24434003, 19796708, 22562003, 20853449, 21736939
- CSPG4: PMID 21608011, 22081628, 21736939, 21736939, 21934695, 20964000
- CYGB: PMID 20359288, 23304981, 19893285, 20492469, 20228102, 22899355
- KRIT1 (KRIT1 ankyrin repeat containing): PMID 20307071, 23333489, 20198394, 20198394, 20198394, 20198394
- CYLD: PMID 21137988, 24938532, 23552223, 20417033, 20714650, 19947922
- KRT6B: PMID 23674262, 20603621, 22544627, 21056943, 23056020, 23064367
- CA3: PMID 23460368, 20445029, 22535445, 24222434, 23510762, 21890116
- BDNF-AS: PMID 22391435, 22650038, 22650039, 21624506, 22344744, 20826313
- MRPL23: PMID 22144176, 20371330, 19830841, 24559643, 24252244, 24252244
- CDT1: PMID 24667050, 23503867, 21334322, 20206383, 23794039, 24894734
- PI3: PMID 24661021, 24325755, 21366497, 20307071, 22575601, 20837026
- AWAT2: PMID 22239726, 24358135, 22520418, 24280617, 20486579, 22623109
- LYZ: PMID 21786812, 22072522, 22181708, 21793574, 20920584, 22213676
- SLC22A3: PMID 21114922, 24387163, 23275419, 20646110, 22615918, 20586725
- KIT: PMID 20149139, 23024276, 25056281, 23206868, 24387755, 21819590
- NDOR1: PMID 22430575, 22192267, 21289476, 22366010, 21511007, 21941854
- B3GAT1: PMID 24522743, 21576928, 20723567, 20696944, 21711350, 20660425
- LDHA: PMID 20514503, 21220367, 22856627, 23961761, 23898717, 21252496
- HSPA4: PMID 24040110, 25101947, 21097414, 21766152, 21938673, 20821176
- THOC1: PMID 21701562, 24550456, 21105176, 21516247, 23370684, 23370684
- TPM1: PMID 20147436, 20467472, 23325250, 19679377, 24406430, 21640078
- CSF3: PMID 24342458, 22950069, 20117176, 24179607, 24179607, 20410018
- CD4: PMID 23236163, 20214658, 20049411, 22287716, 20571468, 24249618
- CYP2B6: PMID 22823924, 20359288, 22287024, 23001776, 19898817, 22785258
- NPAT: PMID 24475188, 23001583, 24704900, 22705452, 23429212, 20805681
- IL6: PMID 22970283, 22970283, 22790019, 20709122, 21029859, 20639132
- ACKR5 (atypical chemokine receptor 5): PMID 24272304, 24246113, 20635157, 23316282, 22418977, 23161414
- RPL22: PMID 24512028, 23688330, 23544860, 24399969, 24548045, 23276313
- PLA2G15: PMID 23114290, 22929819, 24740290, 23558697, 21142071, 24222836
- SYP: PMID 19751806, 20802242, 19452356, 21954064, 21511007, 23315270
- ROS1: PMID 22362645, 20140256, 21372201, 20172620, 19551893, 22797056
- WDTC1: PMID 22929779, 23071342, 22081256, 20616026, 20546121, 22915168
- PTH: PMID 22265807, 20438525, 24743399, 23956044, 24894734, 20814967
- MPO: PMID 24984087, 24762415, 22589236, 23407045, 24434003, 24374595
- ICAM1 (intercellular adhesion molecule 1): PMID 23438356, 23438356, 23297203, 21623750, 24985574, 19765643
- DSC2: PMID 23391378, 21491699, 21671199, 24928130, 24061888, 24374293
- MMP9 (matrix metallopeptidase 9): PMID 24025764, 24025764, 23418057, 20836084, 22846290, 22846290
- IFNG: PMID 19914403, 20375337, 22221541, 24145774, 20042578, 20205946
- GTF2A1L: PMID 23777390, 24922087, 23123027, 21639130, 24131354, 23407847
- CSF2: PMID 24886114, 24886114, 21423078, 23540524, 24890235, 22324436
- INS: PMID 24829926, 21391299, 22634332, 23122604, 24359772, 22504908
- GPX1: PMID 21701126, 22898153, 20102349, 20882408, 22516821, 23542336
- MTOR: PMID 22665768, 24287998, 24123525, 21693296, 20926775, 23239011
- CASP3: PMID 20670932, 21103633, 23958063, 23054070, 21576819, 21576819
- VIM (vimentin): PMID 23821747, 20331591, 24471461, 21359433, 22750464, 21072681
- PLAT: PMID 24139409, 21435602, 22901500, 21187185, 21732783, 25072528
- HPD: PMID 23661777, 23231459, 20633557, 21570944, 23763575, 22682975
- PHETA1: PMID 20700437, 22341515, 23371296, 21755282, 23956866, 23856256
- SPRR2A (small proline rich protein 2A): PMID 22485199, 23032327, 23079035, 23600715, 24749319, 19942429
- IGLL3P: PMID 23179332, 23872804, 23056852, 24668156, 21987313, 22732464
- ETFB: PMID 24314930, 22647400, 21599956, 20837308, 20837308, 21481981
- GFAP: PMID 21316637, 22125303, 24323552, 21151662, 23583596, 23615418
- TCOF1: PMID 20643931, 20643931, 21575645, 23638436, 22511802, 22511802
- SLC6A3: PMID 22666188, 23460368, 23498812, 21524823, 22008183, 22704937
- COX8C: PMID 20338536, 20413909, 20677620, 23024276, 20127431, 21443490
- DIANPH: PMID 22906200, 21067503, 21348389, 23800643, 20441712, 23467425
- GCH1: PMID 22659588, 24118231, 21402128, 21335067, 23035889, 20219442
- SLC25A20: PMID 21697442, 21099149, 20466935, 22098477, 22931437, 22535445
- NELFCD: PMID 24249618, 23935451, 23226271, 22056982, 24801836, 20626808
- CDH2: PMID 21584268, 20697265, 22727141, 22876456, 20173645, 22120634
- GJA1: PMID 20133984, 22679057, 22679057, 21035307, 24891510, 21177194
- HBB: PMID 22872994, 20695215, 23775113, 21990066, 20856175, 23222931
- TWIST1: PMID 21187771, 22872270, 22483446, 24080466, 24080466, 24036720
- VIPR1: PMID 24359020, 23159403, 22650160, 21875397, 21875397, 23064367
- RPS19: PMID 20454890, 22193725, 24219919, 24273513, 20149823, 22107891
- IGLL2P: PMID 24724231, 22193725, 22053325, 20722989, 21108778, 20584171
- BCL2 (BCL2 apoptosis regulator): PMID 22929227, 21033137, 21367852, 23065465, 20173645, 20713897
- F3: PMID 20799798, 23512316, 24084208, 19880163, 21833443, 22493256
- ACE: PMID 21496083, 20171504, 22181681, 20555230, 24280900, 20029740
- USO1: PMID 22367345, 22856252, 22809753, 20603621, 20945291, 23238062
- CYP2C8: PMID 23662020, 20492469, 20531451, 20163825, 21614669, 20468063
- CD55: PMID 21325508, 23451919, 19684244, 22488331, 23971203, 24666173
- HLP: PMID 22785258, 24398010, 21123164, 21956183, 24500275, 19905875
- FGF13: PMID 21976900, 23813764, 21402405, 22427062, 22895562, 24405062
- TP53: PMID 22034846, 23236486, 24944469, 22143498, 22587896, 24418704
- ATP1A3: PMID 23610413, 23351841, 22767511, 21144075, 22920283, 21640810
- BBS9: PMID 21566853, 24171391, 21535754, 22566088, 24122893, 23988560
- PTPRC: PMID 23939554, 22246915, 22193689, 24515816, 22675567, 23996059
- PLAU: PMID 21732783, 25072528, 24428897, 20238313, 24357258, 22990167
- YWHAG: PMID 21591674, 21618583, 24047017, 23395217, 20034701, 20399821
- SIL1: PMID 20724926, 20452103, 23949029, 20890477, 23587643, 22087358
- CSN2: PMID 20492251, 22192185, 23549461, 22850079, 22818435, 22524460
- ERBB2: PMID 22438558, 20451390, 21514326, 22379097, 23225145, 23449787
- CD8A: PMID 23934041, 20571468, 23306092, 23747036, 23784959, 23297203
- F9: PMID 20180821, 20705258, 23335990, 19880163, 21833443, 19866345
- IGFBP1: PMID 22634332, 23122604, 22308852, 20810576, 24958411, 24486201
- SOX2: PMID 20646110, 22615918, 22445517, 24707296, 22186729, 22931209
- POLD4: PMID 24531379, 19800944, 20127812, 23497381, 22458692, 25013817
- ACHE (acetylcholinesterase (Yt blood group)): PMID 21805844, 23908134, 24353845, 23550232, 21299848, 22362586
- NGF: PMID 23498812, 21702000, 21209491, 20143422, 21640078, 21640078
- PLXNA2: PMID 19758857, 23800766, 22734211, 19967665, 22558356, 24985474
- LEP: PMID 19539626, 21512284, 24371438, 19948243, 22675188, 21574953
- EGFR: PMID 23079155, 24155676, 24811831, 23377570, 24113006, 24685306
- PPARG: PMID 20530906, 22391452, 23632324, 19644699, 20339474, 24486201
- AKR1B1: PMID 23356978, 23013557, 20452103, 21983185, 20146242, 19811926
- ESR1: PMID 24287894, 21119261, 22731242, 22690656, 22732076, 22711317
- PPT1: PMID 23321520, 20592332, 20592332, 21071356, 20600432, 20660425
- SST: PMID 21424237, 24077854, 21071356, 20585235, 23650996, 24014043
- IL2RA: PMID 21124839, 21645255, 20205946, 22675567, 20565977, 21462886
- TACR2: PMID 21402361, 25032817, 22159319, 21050459, 23333760, 24273513
- PLXNA3: PMID 20572067, 21062940, 22158097, 23572607, 21092554, 20598023
- AGT: PMID 22490972, 21220157, 20621115, 22492044, 23161880, 21613782
- ABCA1: PMID 21270146, 21144020, 24519483, 22169949, 19664757, 23313729
- REXO1L1P (REXO1 like 1, pseudogene): PMID 23855063, 24834568, 23816461, 22797056, 20102349, 20610843
- PRSS3: PMID 20517884, 23230676, 22069983, 24177569, 20845933, 23335990
- EGF: PMID 20732442, 22031637, 23890196, 21732488, 21732488, 23432584
- FLT3LG: PMID 23833737, 20473008, 20163825, 20976320, 23570730, 22022169
- MYC: PMID 22629444, 23644507, 20646110, 20466760, 22445517, 21478095
- GAD2: PMID 21561750, 23149445, 23149445, 22569103, 20217518, 20577094
- GCK: PMID 23459245, 24578745, 20346894, 23503867, 21316027, 21316027
- ASRGL1: PMID 21318424, 20827712, 21742065, 24140042, 22052632, 24395296
- OPTN: PMID 22790019, 23874173, 20553897, 20336330, 21623750, 21092034
- PLG: PMID 23096406, 23970549, 23970549, 23948948, 22812485, 20939332
- IL13: PMID 24734285, 24334920, 24370953, 23793781, 21251776, 23352528
- KDR: PMID 23197543, 23197543, 23383198, 21640078, 23831211, 22192404
- TXN: PMID 23623419, 20485438, 21299105, 24100390, 21354295, 20610843
- CD34: PMID 23632324, 24890235, 24342458, 22193689, 21829552, 22613995
- SERPINA5: PMID 22075925, 25029868, 24408066, 22929819, 21940265, 22477207
- NR3C2 (nuclear receptor subfamily 3 group C member 2): PMID 22684778, 21672933, 23443726, 19897026, 23161880, 23275455
- CSH1: PMID 20359560, 22281191, 20934379, 23455365, 23405712, 22387230
- ATP1B1: PMID 23990800, 21091504, 21281570, 22155247, 22155247, 20519168
- ALB (albumin): PMID 23007459, 24829033, 20039393, 23992754, 19520440, 23798811
- AURKB: PMID 24945276, 24339758, 23770635, 23709629, 23709629, 20411123
- EDN1: PMID 20457459, 21373992, 21373992, 23408969, 22492044, 23438950
- ATP8A2: PMID 23615203, 23345443, 22629444, 21563222, 23958063, 24120682
- SLC25A16: PMID 21519765, 23083930, 22746327, 24742224, 24907749, 20633889
- NONO: PMID 24651580, 20371268, 23552372, 20594854, 22592903, 22210490
- SNRPB: PMID 19562523, 20556540, 23041140, 24121551, 24140849, 22940303
- TAS2R62P: PMID 22465024, 22465025, 21557446, 24874922, 22723742, 24704512
- AATF: PMID 24255592, 22142688, 23556132, 22981459, 21323393, 24059305
- TBX1: PMID 20041656, 24810793, 22209845, 21906676, 24530642, 20696686
- HTR4: PMID 21788118, 21767622, 19811773, 24457553, 23606797, 22963996
- CBL: PMID 21188535, 23830897, 23795773, 23815863, 24867522, 21047783
- CFB: PMID 23601289, 23345565, 22586967, 22319299, 20540443, 20100089
- TAOK1: PMID 20480199, 24963474, 23447002, 24269024, 23445763, 22326919
- ADRA1A: PMID 20412381, 20083184, 20505082, 19962901, 20974012, 20695034
- MAPK3 (mitogen-activated protein kinase 3): PMID 20634012, 22811014, 22458692, 21168392, 23959527, 21525937
- PR@: PMID 22684111, 21198650, 24181387, 22150285, 23230378, 22186729
- CYREN: PMID 21447227, 20117152, 22457497, 23577273, 23358658, 23696948
- TSPAN33: PMID 24170553, 21435602, 21103633, 21279618, 24323751, 23232107
- KRT19: PMID 24576560, 24576560, 21693612, 23886248, 22632390, 24666173
- REG3A: PMID 21337375, 20440241, 23152712, 22915168, 23897810, 23897810
- CDKN2A: PMID 24612010, 22516021, 22385920, 24118440, 21188535, 23133376
- GCG: PMID 24238484, 20382838, 24299156, 23726788, 20616094, 23680744
- RNASEH2A: PMID 21540065, 21653326, 21300140, 22140126, 21971501, 21460222
- MSC: PMID 20196648, 22127044, 23807784, 23173771, 22391452, 20466760
- PVALB: PMID 21562166, 20617185, 24016683, 23793079, 24815212, 23451919
- FN1: PMID 23936854, 22882718, 22705477, 19698069, 21143309, 20450255
- DES: PMID 22069983, 22467304, 21160148, 22184440, 21819590, 24062925
